Organism: Homo sapiens
Source: Enrichr library BioPlex 2017
Set type: proteins that physically interact with the named protein or belong to its complex
Resource: http://bioplex.hms.harvard.edu/

Genes (32):
APBA2, CNBP, DGCR8, FGF8, GPATCH4, H1-1, KNOP1, MACROH2A2, MAK16, MECP2, NIFK, NPM1, PPAN, PRR11, RBM4, RPL14, RPL18, RPL18A, RPL30, RPL37A, RPS14, RRP8, SART3, TRIM44, TSPYL1,
TSPYL6, WDR46, ZBTB48, ZC3HAV1, ZNF2, ZNF512, ZNF692

Gene set: DDX24
